PMC8548314-41419 2021 4304 MOESM8 ESM.xls-down Cancer Vs PreC-Unnamed 8
Homo sapiens, Enrichr library Rummagene signatures

Study: PMC8548314
Set type: gene sets mined from supplementary tables of open-access papers
Resource: https://rummagene.com/

Labelled down (764):
CHRM3, MYH9, NELL2, CFAP52, SCRG1, IZUMO4, IFNA2, RUNDC3B, LRTOMT, GPC3, GLRB, PCDH10, EPHA5, CYP4V2, MORN5, FN1, FABP6, LRRN3, MYOZ1, TBC1D2B, PHETA2, MROH9, IFTAP, EDNRB, SLCO1A2,
PF4V1, PCDHB9, MAGI3, DTNA, DPY19L2, KANK3, DYDC2, ADH1A, CFAP126, SLC35G3, LHFPL6, IL5RA, IFNA10, KLHL4, ASMT, KIR2DS5, TCIM, CITED4, CST6, CFH, SH3BGR, ZNF605, MAP2, SLCO2A1, CDH13,
KIR3DL1, TRIM36, DNAI1, CSH2, ACOT6, STPG1, RARS2, SERPINB4, KCNA3, DCN, SNTN, KIR2DS4, FXYD3, LY6K, SRPX, MYCBPAP, NTRK3, ART4, IFNA5, PSG9, THSD1, EIF2S2, CDKN2C, IFNA8, IP6K3,
PPARG, QRFPR, ANKRD29, ZNF506, PSG3, PDE5A, HSD17B6, ACSM2B, ATP5PF, FZD9, CFAP157, ANKRD35, SERPINB3, GAB2, HYAL1, AHI1, CIBAR2, UGT2B7, SH3GL3, PKDREJ, DNAI4, BMPER, CLIC3, TUSC1, WFDC1,
COL6A5, CDKN1C, TRIM64, NEXN, RIBC1, RSPH4A, TRIM77, OR2A42, CFAP300, DYDC1, KIR2DS2, PCDHB13, KLHL41, RASA4B, MATN3, IDS, CFAP90, CCL15, CALCRL, DNAJC18, GALNT13, ZNF486, SYNPO2, GKAP1, TEKT3,
STK33, FIBIN, FXYD1, MAGEE1, FAM13C, PDLIM3, GTF2IRD2, TRIM65, PCDH15, SULT1C4, OTC, CNTNAP3C, PPBP, CXXC4, NAA16, DYNC2LI1, TAF8, CLEC12A, GNRH1, CCL23, BMP5, LGR5, FANK1, CPA3, COL18A1,
UGT2B4, CAV1, EPB41L2, TMSB15A, TCEAL7, ZBBX, CHRFAM7A, CLXN, MYOT, IL18R1, TRIM64C, PLAC8, PSG6, MAMDC2, CFAP43, CEACAM21, SGCB, GAB4, TMEM204, SOWAHA, SH3D19, LRFN5, TMEFF2, ASPA, SPEF2,
HBB, SPAM1, ANKS1B, PKP2, CEACAM1, CORIN, AGRP, DOK6, PLCG1, FABP1, ADARB1, DNAJB4, PCDHB15, STAC, ANXA3, NOVA1, IGFBP6, APOBEC4, VSIG10, FAM162B, ZNF735, TRIM43B, FAM184A, DRC2, CFHR4,
NTRK2, LRRC34, GRK5, WDR54, GARIN4, EXOC6, LPL, DPY19L2P2, HSF2, NAP1L5, CNTNAP3, ALOX5AP, OXGR1, OLFML1, CCDC190, OTUD1, FZD2, MSR1, ASTN1, CLEC12B, PRRC2A, SNX7, TRIM64B, HNRNPA0, PIP5K1B,
ASPRV1, ARMCX1, CYB5R2, EDDM3B, RADX, EMP2, SULT1C3, PTHLH, HBE1, LRRC23, CFAP299, ABHD1, NTF4, CCDC50, SLC8A3, KIR3DL3, KIR2DP1, DYNLRB2, MAP6, MDH1B, ENTREP1, CLEC1A, SERPINI2, HPGDS, SPARCL1,
TMEM74B, TSPYL4, STARD13, CFAP141, CEP126, HOMER1, CLDN18, SCGB1A1, ST6GALNAC5, RGS22, AKAP14, NINL, SUN1, FAM131A, FABP12, PF4, MYL6, CFAP53, PCDHB8, KTN1, MUSTN1, VMO1, SERTM1, JAM2, EYA4,
TRIM49C, PTGER3, CFAP91, ITGA8, CHRNA7, RABL2A, CCDC8, ERICH5, NXNL2, SANBR, IFNA21, FOXF2, PSG1, DAW1, HSFY1, COX7A1, PTPRQ, TDRD6, KCTD3, TMEM190, KCNA1, KIR3DP1, GTF2IRD2B, SLC35G4, SLC46A2,
CA4, CHST9, DNAAF4, GRIA1, NCALD, GPRASP1, VEGFD, RSPH14, VWC2, IL33R, PTPRM, LEPR, C1QTNF7, PABPC4L, RABL2B, CDH26, STX19, LGSN, CTXN2, FREM1, RSPH9, CEACAM5, FREM3, SLC38A2, SLC19A3,
GPR62, ABHD5, COL4A5, GTF2A1L, PCDHB16, FBXO15, TRIM51, DKK2, RBP7, CCDC38, LYVE1, MSH4, FOLH1, TF, FRMPD2, CFHR3, PSG4, IFNA4, UGT2B15, DNAAF6, SLC35G5, IL3, PPP1R42, ZFP2, CHRDL1,
MCEMP1, LAMA2, ARMC2, MFSD6L, MYCT1, GJC1, HIGD1B, NUDT11, LRRC10B, CATSPERD, PPIL6, SCIN, WDR19, CAPNS2, CFAP61, KIR3DL2, AGBL3, SLC39A8, OR6N1, FST, FGF10, NOSTRIN, TTLL7, CCN2, PPP2R3B,
CFAP184, LRRC18, RFX3, ABCB1, RHOJ, ABCD3, SECISBP2L, RSPO3, CNTN4, SPRYD7, MMP27, NAV2, PTPRB, SPACA9, LRRC46, ORC3, CES1, CPNE2, RGS9BP, SPAG16, SPINK5, ENKUR, VLDLR, PCDHB10, KIR3DS1,
OLR1, VIT, AMIGO2, SGCE, FHL1, ADH1B, NUDT10, FAM221A, INMT, HCAR3, PCDHB14, TEKT1, TTC29, KHDRBS2, ANXA8, COQ10A, MAGEH1, B3GALNT1, TPPP3, FABP4, PURG, TRIM43, ZNF679, INPP1, KIR2DL3,
CRISP2, MAOB, CFAP251, TUSC3, CDH19, KCNA5, ARHGAP21, WFDC12, RGCC, PLEKHS1, KCTD11, AK7, TNNC1, OR2A1, SYNC, SPATA25, SERF1B, ERG, REP15, TEKT2, LRP2BP, CYP2B6, CLDN8, CCDC181, FGFR2,
MTERF2, ST6GALNAC2, ITIH5, ZNF722, CABCOCO1, ADGRL2, ZXDA, TRIM49D1, OXCT2, EDDM3A, NTS, WNT7A, FILIP1L, RPGR, STOML3, LRRC3B, HSFY2, FMO2, TRIM49, SLC5A7, NDN, SERP2, HOXD8, HOATZ, CRYAB,
GSTT2B, EEIG2, LCA5L, AAMDC, DPT, SLC6A4, PLCB4, LMO7, KIR2DL5A, TOMT, KIR2DL2, PTGFR, BPIFB1, TREM1, TFF3, RIBC2, KIR2DS1, NMB, ACADL, HCRTR2, RSPH1, HRCT1, KLK12, CDKL3, FIGLA,
UGT2B17, RAMP2, GIPC2, UBASH3B, SASH1, PPP1R37, KCNN2, KIR2DL1, NAALAD2, IFNA17, POLR2M, EMCN, SPIN4, MYB, IRAK1BP1, TRPC6, SPATA17, IFNA7, GPM6B, GSPT2, JHY, CAVIN2, FOLH1B, JAKMIP2, USP53,
ADH1C, PROM1, PLCXD2, MME, AKNAD1, SPATA33, SPDYE4, CFAP73, RGS13, MEIS1, PLN, SAXO2, MARK1, ZBTB37, PLEKHH2, TMLHE, DGKG, HSD17B3, PACRG, GPM6A, NRG4, ANKRD28, FHAD1, IFNA1, TBCK,
PKIA, FAM110B, PHB1, SCARA3, PAFAH1B2, CFAP47, FAM216B, NPNT, IFNA13, MYZAP, ANGPTL1, ADRB2, MAL, NEDD4L, UGT2B10, TTLL11, SYCP2, FERMT2, CCIN, CDKL5, IQUB, CA8, FEZ1, GCOM1, TNNT1,
PSG7, SLC1A1, SNCAIP, SATB1, CRYZL1, SEPTIN11, ADAMTSL3, DYNLT2B, CFAP210, CEACAM6, CFAP276, KIR2DL4, GH1, OSCP1, CSHL1, SLITRK6, CFAP58, DMGDH, TMEM100, COX18, EID2B, SERF1A, STXBP6, TMED6, SLC2A12,
CATSPERT, SNX25, FYB2, IFNA16, PIP, TRIM49B, GSTT2, IFNA6, SCN7A, KALRN, MAB21L1, ANGPT1, CERS1, FZD10, CRIP1, ZCCHC13, CNTNAP3B, DPY19L2P1, PPP1R36, PINLYP, TSGA10, KIR2DL5B, DRC3, TRAM1L1, APOD,
GNG11, CCDC89, MKX, CA3, FBLN1, ECT2L, CPED1, TRIM49D2, F10, ARMC3, RELN, NCKAP5, KATNBL1, CLDND2, CAMP, CREB3L3, MS4A8, FRMD7, TNNT3, FKBP1B, CYP51A1, CCDC74A, TRIM51G, UGT2B11, BEND5,
EEF1AKMT1, MYLK, PTPN21, ICAM4, DNAH6, HSD17B13, GRP, ANTXR1, AIF1L, AGER, KATNAL2, MNS1, UGT2B28, SLC25A27, PIERCE1, PSG8, DNAAF1, TRHDE, HYKK, CHCT1, AGTPBP1, ROR1, NIM1K, MARK3, AK9,
GH2, SGCG, PRSS12, HOXA2, LSAMP, DAPK2, SH2D1B, BDNF, PIH1D2, ANXA8L1, CCDC74B, GJA1, AKAP5, ZMYND10, KLHL32, CSH1, ACSM2A, CEACAM7, DYNLT5, CLEC14A, GLIPR1L2, EIF4G1, FAM229B, EFHB, UQCC5,
PHF10, RTKN2, RASA4, CSRP2, CFAP107, KIR2DS3, ATF7IP2, H3-3A, DRC1, DCDC2, PNMA8A, FRAS1, HDAC10, H3-5, PRSS21, TSTD3P, PPP1R14A, LMCD1, OMD, NUS1, FRMPD2B, HCAR2, P2RY1, CLEC3B, TMEM232,
JUN, FILIP1, SPATA18, KCNRG, GKN2, ZXDB, GPR152, SLC22A4, FAXC, ADRB1, PCOLCE2, CAMK2N1, CCDC184, CDO1, CFAP95, IFNA14, TMOD4, WIF1, HBD, SLC35G6, RFTN2, SGCD, CAVIN1, COL13A1, LIN7A,
SPACA4, CD36, FANCF, PA2G4, ELOB, CRIP2, ARL4A, MGRN1, NR2C1, TBCEL, CES1P1, ODAD4, NTNG1, CFAP206
